Organism: Homo sapiens
Source: Harmonizome dataset GO Biological Process Annotations 2025
Set type: biological process
Association: gene-biological process associations from curated gene annotations
Measurement: association by literature curation

Genes (10):
FUT1 FUT2 FUT4 FUT5 FUT6 FUT7 FUT8 FUT9 HSD17B14 POFUT3

Gene set: fucose catabolic process
The chemical reactions and pathways resulting in the breakdown of fucose (6-deoxygalactose). (Gene Ontology, GO_0019317)
Link: http://amigo.geneontology.org/amigo/term/GO:0019317
